CTD Gene-Disease Associations
Organism: Homo sapiens
Source: Harmonizome
Disease-gene interactions from manually curated literature

KIF7, ACLS, FOXG1, GLI3 (Acrocallosal Syndrome; A syndrome that is an autosomal recessive disorder, which is characterized by corpus callosum agenesis, polydactyly, multiple dysmorphic features, motor and mental retardation. (Human Disease Ontology, DOID_9250))
G6PD (Glucosephosphate Dehydrogenase Deficiency; A carbohydrate metabolic disorder that is characterised by abnormally low levels of glucose-6-phosphate dehydrogenase (abbreviated G6PD or G6PDH). (Human Disease Ontology, DOID_2862))
SOD2, TLR9 (Granuloma, Respiratory Tract)
CDKN2A, GADD45A (Hand Dermatoses)
KIF1B (Charcot-Marie-Tooth Disease, Axonal, Type 2a1)
CYLD (Familial cylindromatosis)
SRPX2 (Rolandic Epilepsy, Mental Retardation, and Speech Dyspraxia, X-Linked)
L1CAM (Corpus Callosum, Partial Agenesis of, X-Linked)
C1S, SERPING1 (Hereditary Angioedema Types I and II)
SLC11A2 (Anemia, Hypochromic Microcytic, With Iron Overload)
CDH3 (Ectodermal dysplasia, ectrodactyly, and macular dystrophy)
CTSD (Ceroid Lipofuscinosis, Neuronal, 10)
RARS2 (Pontocerebellar Hypoplasia Type 6; NT MGI. (Human Disease Ontology, DOID_0060275))
MYL2 (Cardiomyopathy, Familial Hypertrophic, 10)
APOB (Hypobetalipoproteinemia, Familial, Apolipoprotein B)
IS4 (SCOLIOSIS, ISOLATED, SUSCEPTIBILITY TO, 4)
ASRT4 (ASTHMA-RELATED TRAITS, SUSCEPTIBILITY TO, 4)
BMIQ7 (BODY MASS INDEX QUANTITATIVE TRAIT LOCUS 7)
PROC (Purpura Fulminans)
GLC1B (GLAUCOMA 1, OPEN ANGLE, B)
PLF (PULMONARY FUNCTION)
TP63 (Split-Hand/Foot Malformation 4)
MSTN (Myostatin-related muscle hypertrophy)
EGFR (Bile Duct Neoplasms)
FANCI (Fanconi Anemia, Complementation Group I)
ZNF81 (Mental Retardation, X-Linked 45)
LRP4, FZD4, JAG2 (Syndactyly; A synostosis that results_in the fusion of two or more digits. (Human Disease Ontology, DOID_11193))
BLNK (AGAMMAGLOBULINEMIA 4, AUTOSOMAL RECESSIVE)
HESX1 (Hypopituitarism and septooptic 'dysplasia')
PTPN11, EXT2, EXT1 (Exostoses, Multiple Hereditary)
